Organism: Mus musculus
Source: singleCellBase
Tissue: Spleen

Markers, PMID 32396861 (3):
S1pr1 Ccr6 Cd38

Cell type: Pre-memory and memory cells, Spleen
Papers: Mutant EZH2 Induces a Pre-malignant Lymphoma Niche by Reprogramming the Immune Response
